Transcription factor: Nrl (neural retina leucine zipper)
Species: Rattus norvegicus
Database: TFLink, small- and large-scale evidence

Targets (1):
Rho
